Organism: Bos taurus
Source: Gene Ontology annotations
Aspect: molecular function
Evidence codes: IEA electronic annotation

Genes annotated directly (1):
- DPH5 (diphthamide biosynthesis 5): enables, IEA

GO term: diphthine methyl ester synthase activity
Catalysis of the reaction: 2-[(3S)-amino-3-carboxypropyl]-L-histidyl-[translation elongation factor 2] + 4 S-adenosyl-L-methionine = diphthine methyl ester-[translation elongation factor 2] + 3 H+ + 4 S-adenosyl-L-homocysteine.
Identifier: GO:0141133
Parent terms: is a protein methyltransferase activity; is a S-adenosylmethionine-dependent methyltransferase activity
